Phototransduction
Drosophila melanogaster, FlyEnrichr library KEGG 2019

Set type: genes taking part in a curated pathway

Genes (38):
- ninaC (neither inactivation nor afterpotential C)
- Gprk1 (G protein-coupled receptor kinase 1)
- CG30054 (uncharacterized protein)
- Arp53D (Actin-related protein 53D)
- CG13526 (uncharacterized protein)
- Act87E (Actin 87E)
- inaC (inactivation no afterpotential C)
- CG13898 (uncharacterized protein)
- Arr2 (Arrestin 2)
- Acam (Androcam)
- Itpr (Inositol 1,4,5,-trisphosphate receptor)
- Eip63F-1 (Ecdysone-induced protein 63F 1)
- Act88F (Actin 88F)
- CG31960 (uncharacterized protein)
- CG30378 (uncharacterized protein)
- Act57B (Actin 57B)
- norpA (no receptor potential A)
- Act79B (Actin 79B)
- ninaE (neither inactivation nor afterpotential E)
- inaD (inactivation no afterpotential D)
- azot (ahuizotl)
- trpl (transient receptor potential-like)
- Plc21C (Phospholipase C at 21C)
- Ggamma30A (G protein gamma subunit 30A)
- Galphaq (G protein alpha subunit q)
- Pkc53E (Protein C kinase 53E)
- Trpgamma (Transient receptor potential cation channel gamma)
- CG17760 (uncharacterized protein)
- Act5C (Actin 5C)
- CG17770 (uncharacterized protein)
- CG5024 (uncharacterized protein)
- inaE (inactivation no afterpotential E)
- CaMKII (Calcium/calmodulin-dependent protein kinase II)
- Act42A (Actin 42A)
- Gbeta76C (G protein beta subunit 76C)
- trp (transient receptor potential)
- Cam (Calmodulin)
- rdgC (retinal degeneration C)
